Gene set: hepatocellular
Species: Homo sapiens
Database: Harmonizome dataset GeneRIF Biological Term Annotations
Set type: biological term
Association: gene-biological term associations from literature-supported statements describing functions of genes
Measurement: association by literature curation

Genes (1407):
ABCB1 ABCB11 ABCB4 ABCB5 ABCB6 ABCC2 ABCC3 ABCC5 ABCG2 ABI1 ACE ACHE ACKR3 ACSL1 ACSL4 ACTR1B ACVR1 ACY1 ADAM10 ADAM17 ADAM8 ADAM9 ADAMTS1 ADAMTS4 ADAMTS5
ADAR ADH4 ADH5 ADIPOQ ADIPOR1 ADIPOR2 ADM ADORA3 ADRB2 ADRM1 AFAP1L2 AFP AGER AGO2 AGR2 AGRN AGTR2 AGXT AHR AICDA AKAP3 AKR1B10 AKR1C1 AKT1 AKT2
AKT3 ALB ALDH1L1 ALDH2 ALDH3A1 ALK ALOX15 ALPL AMACR AMBP AMER1 AMFR ANGPT1 ANGPT2 ANGPTL4 ANP32A ANPEP ANXA2 ANXA7 APEX1 APLN APOA1 APOBEC2 APOBEC3B APOE
APOM AQP3 AQP5 AR AREG ARG1 ARHGAP5 ARHGDIA ARHGEF19 ARHGEF2 ARHGEF5 ARID2 ARMC10 ARNT ASH2L ASNS ASPH ASPM ASS1 ATAD2 ATF4 ATF5 ATG5 ATP1A3 ATP5IF1
ATP7B AURKA AURKB AXIN1 B2M B4GALT1 BABAM2 BAD BAG3 BAK1 BASP1 BATF2 BAX BBC3 BCAM BCAR1 BCL10 BCL2 BCL2L1 BCL2L2 BDNF BECN1 BIN1 BIRC3 BIRC5
BIRC6 BIRC7 BMF BMI1 BMP2 BMP4 BMP7 BOP1 BPIFA1 BRAF BRCA1 BRI3 BSG BTBD7 BTG1 BTRC C1GALT1 C1QTNF6 C9 CABYR CADM1 CAP1 CAPN2 CAPNS1 CASP10
CASP14 CASP3 CASP8 CASP9 CAT CAV1 CBS CBX4 CCL2 CCL20 CCL22 CCL26 CCL5 CCN1 CCN2 CCN4 CCN6 CCNA2 CCND1 CCND2 CCND3 CCNE1 CCNG1 CCR1 CCR2
CCR5 CCR6 CCR7 CCR9 CCT3 CD151 CD163 CD1D CD24 CD27 CD274 CD276 CD34 CD4 CD40 CD40LG CD44 CD46 CD47 CD68 CD69 CD74 CD80 CD81 CD82
CDC16 CDC25A CDC25C CDC42 CDC6 CDH1 CDH13 CDH17 CDH2 CDK1 CDK10 CDK2 CDK4 CDK5R2 CDK5RAP3 CDKN1A CDKN1B CDKN1C CDKN2A CDKN2B CDKN2D CDKN3 CDO1 CDYL CEACAM5
CEBPA CELF1 CENPA CENPE CEP164 CFAP52 CFLAR CHD1L CHD5 CHEK1 CHEK2 CHGA CHI3L1 CHKA CHUK CIAPIN1 CIB1 CIDEC CIP2A CIT CKAP2 CKMT1B CKS1B CKS2 CLCN3
CLDN1 CLDN10 CLDN4 CLDN7 CLU CLVS1 CNN1 CNR1 CNR2 COL18A1 COL1A1 COL1A2 COMMD7 COMT COP1 COPA COPS3 COPS5 CORO1C CP CPD CPS1 CRP CRYAB CSE1L
CSF3 CSRP1 CTAG1B CTAG2 CTCFL CTHRC1 CTLA4 CTNNB1 CTNNBIP1 CTNND1 CTSD CTSS CTSZ CUL2 CUL4A CUL5 CX3CL1 CX3CR1 CXCL12 CXCL14 CXCL17 CXCL8 CXCR2 CXCR4 CXCR6
CYLD CYP17A1 CYP19A1 CYP1A1 CYP1B1 CYP24A1 CYP2E1 CYP2R1 CYP2W1 CYP3A4 CYTH2 CYTH3 DAB2IP DACT2 DCXR DDR1 DDX53 DDX6 DENND2D DEPDC5 DEPTOR DFFB DGKA DHCR7 DICER1
DIO3 DIRAS3 DKC1 DKK1 DKK3 DLC1 DLEC1 DLGAP5 DLK1 DLL3 DLX4 DNAJC6 DNMT1 DNMT3B DOCK8 DUSP1 DUSP21 E2F1 E2F3 E2F5 EBAG9 ECHS1 ECM1 EDIL3 EEF1A1
EEF1A2 EFEMP1 EFNA1 EFNB1 EFNB2 EGF EGFL7 EGFR EGR1 EHMT2 EIF2AK2 EIF5A EIF5A2 ELAVL1 ELOVL6 ENAH ENDOG ENG ENO1 ENPP2 ENTREP3 EP300 EPAS1 EPCAM EPHA2
EPHA3 EPHA7 EPHB1 EPHX1 ERBB2 ERBB3 ERBB4 ERCC1 ERCC2 ERCC5 ERGIC3 ERRFI1 ESM1 ESR1 ESR2 ETS2 EXO1 EZH2 EZR F2 F2R F2RL1 F2RL3 F5 FABP1
FAM43B FAM9C FANCC FAP FAS FASLG FBLN1 FBXO5 FBXW7 FCRL1 FEN1 FER FGF19 FGF2 FGF21 FGFR1 FGFR2 FGFR4 FGL2 FHIP2B FHIT FKBP11 FKBP4 FLT1 FLT4
FNDC3B FOS FOSB FOXA2 FOXC1 FOXE1 FOXG1 FOXM1 FOXN3 FOXO3 FOXO4 FOXP1 FOXP3 FOXQ1 FRZB FSCN1 FST FTH1 FUBP1 FUCA1 FURIN FUT6 FUT8 FXYD6 G6PC1
GAB1 GABPA GABRA3 GABRB3 GABRQ GADD45B GADD45G GALNT14 GART GC GDF2 GFER GGT1 GJA1 GJB1 GJB2 GLCE GLI1 GLI2 GLIPR2 GLO1 GLS2 GLUL GLYAT GMNN
GNAI3 GNAO1 GNMT GOLM1 GOLPH3 GPAA1 GPC1 GPC3 GPLD1 GPM6B GPRC5A GPT GPX1 GRAMD4 GRB2 GRB7 GRHL2 GRHPR GRK6 GRN GSDME GSK3B GSTA1 GSTM1 GSTM2
GSTM3 GSTP1 GSTT1 H19 H3C15 HAMP HAVCR2 HCCAT5 HCP5 HDAC1 HDAC2 HDAC3 HDAC4 HDAC6 HDAC7 HDAC8 HDGF HDLBP HES1 HFE HGF HHIP HIF1A HJV HK2
HLA-A HLA-B HLA-DPA1 HLA-DQA1 HLA-DQB1 HLA-DRA HLA-DRB1 HLA-E HLA-G HMGA1 HMGA2 HMGB1 HMGCR HMOX1 HNF1A HNF4A HNRNPA2B1 HNRNPD HNRNPK HOTAIR HOTTIP HOXA1 HOXA13 HP HPGD
HPSE HSD17B1 HSD17B2 HSF1 HSP90B1 HSPA1A HSPA1B HSPA1L HSPA4 HSPA5 HSPA9 HSPB1 HSPB6 HTATIP2 HTRA2 HULC ICAM1 ID1 IDH1 IDH2 IDO1 IFI16 IFNAR2 IFNG IFNL3
IGF1 IGF1R IGF2 IGF2-AS IGF2BP3 IGF2R IGFBP2 IGFBP3 IGFBP7 IKBKB IKBKG IL10 IL11 IL12A IL15 IL16 IL17A IL18 IL1A IL1B IL22 IL23R IL24 IL2RA IL32
IL33 IL36A IL4 IL6 IL6R IL6ST ILK IMP3 ING1 ING2 ING3 ING4 INHBA INPPL1 INS INSR IQGAP1 IQGAP2 IRS1 ITGA3 ITGA6 ITGAV ITGB1 ITLN1 JAG1
JAK1 JAK2 JTB JUN JUNB JUP KAT2B KAT8 KCNQ1OT1 KCNRG KDM1A KDR KHSRP KIF1B KIR3DL1 KISS1 KL KLB KLF4 KLF6 KLF8 KLF9 KLK10 KMT5A KPNA2
KRAS KRT10 KRT18 KRT19 KRT20 KRT7 KRT8 L1CAM LAMA5 LAMC2 LAMTOR5 LAPTM4B LASP1 LCN2 LDHB LDLR LECT2 LEP LEPR LGALS1 LGALS3 LGALS3BP LGALS4 LGALS9 LGR5
LIFR LIN28A LIN28B LOX LOXL2 LPAR1 LPAR2 LPAR3 LPCAT1 LTA LTAP1 LTB LTBP1 LTBP2 LTBR LXN LY9 LYVE1 MACC1 MACROH2A1 MAD1L1 MAD2L1 MAD2L1BP MAD2L2 MAEL
MAGEA1 MAGEA12 MAGEA3 MAGEA4 MAGEC2 MAGED4B MAGI1 MAGI2 MAN1B1 MAOA MAP2K3 MAP2K7 MAP3K1 MAP3K14 MAP4K4 MAPK1 MAPK10 MAPK14 MAPK3 MAPK8 MAPK9 MAPKAP1 MAPRE1 MAT1A MAT2A
MAT2B MATN2 MBD2 MBL2 MCC MCL1 MCM2 MCM7 MCRS1 MDK MDM2 MDM4 MED19 MEF2A MEF2C MEF2D MEG3 MEN1 MEOX2 MET MFN2 MGAT5 MGMT MIA2 MIA3
MICA MICB MIF MIR1-1 MIR100 MIR101-1 MIR101-2 MIR105-1 MIR106B MIR10A MIR122 MIR124-1 MIR124-2 MIR124-3 MIR125A MIR125B1 MIR127 MIR1271 MIR129-1 MIR129-2 MIR130A MIR134 MIR135A1 MIR139 MIR140
MIR141 MIR143 MIR145 MIR146A MIR148A MIR149 MIR151A MIR152 MIR15B MIR16-1 MIR17 MIR17HG MIR181A1 MIR182 MIR185 MIR18A MIR190A MIR191 MIR193B MIR195 MIR196A1 MIR196A2 MIR196B MIR199A1 MIR199A2
MIR199B MIR200A MIR200B MIR200C MIR203A MIR204 MIR205 MIR206 MIR21 MIR214 MIR215 MIR218-1 MIR218-2 MIR22 MIR221 MIR222 MIR223 MIR224 MIR25 MIR26A1 MIR26B MIR27A MIR296 MIR29A MIR29B1
MIR29C MIR301A MIR302B MIR30A MIR34A MIR34B MIR34C MIR362 MIR363 MIR371A MIR372 MIR373 MIR375 MIR376A1 MIR376A2 MIR378A MIR422A MIR423 MIR432 MIR451A MIR490 MIR491 MIR494 MIR497 MIR499A
MIR502 MIR503 MIR517A MIR517C MIR519D MIR520B MIR590 MIR615 MIR636 MIR637 MIR638 MIR650 MIR657 MIR675 MIR920 MIRLET7A1 MIRLET7C MKI67 MLH1 MMP1 MMP10 MMP11 MMP12 MMP13 MMP14
MMP16 MMP2 MMP21 MMP3 MMP7 MMP8 MMP9 MOK MPO MPP3 MRTFA MRTFB MSH2 MSI2 MT1G MT1M MTA1 MTA2 MTAP MTDH MTHFR MTOR MTRR MTSS1 MUC1
MUC15 MUTYH MYB MYC MYD88 NAA11 NAA40 NAT2 NCAM1 NCOA3 NDRG1 NDRG2 NDUFA13 NEK6 NET1 NEWENTRY NFATC1 NFE2L2 NFKB1 NFKB2 NFKBIA NGF NGFR NHERF1 NID2
NLK NNMT NOB1 NODAL NOLC1 NOP53 NOS2 NOTCH1 NOTCH2 NOTCH3 NOTCH4 NOTUM NOVA1 NPAS2 NPTN-IT1 NQO1 NR0B2 NR1H3 NR1H4 NR1I3 NR2C2 NR4A2 NRG1 NRP1 NRSN2
NTRK1 NTRK2 NTS NUAK1 NUCLEOLIN NUMB OCLN OGFR OGG1 OIT3 OSGIN1 OTC OXGR1 PADI4 PAFAH1B1 PAK1 PAK4 PAK6 PAPSS1 PARK7 PARP1 PARVA PBK PCDH10 PCDH9
PCLAF PCNA PCSK1 PDCD1 PDCD6IP PDGFC PDGFRA PDGFRB PEA15 PEBP1 PEG10 PER1 PER2 PER3 PFKFB2 PFKFB4 PGF PHB2 PHF6 PI4KA PIK3C2A PIK3CA PIK3CB PIK3CG PIK3R1
PIM2 PIN1 PINX1 PIWIL1 PKM PLAU PLAUR PLEC PLG PLK1 PLPP5 PML PNLIPRP3 PNPLA3 POLD2 POLR2E PON1 POPDC1 POSTN POU3F1 POU5F1 PPARA PPARG PPIB PPM1A
PPM1D PPP1R13B PPP1R13L PPP1R9B PPP3CA PRAP1 PRDM2 PRDX1 PRDX2 PRDX3 PRICKLE1 PRKAA2 PRKCB PRKCH PRKCI PRKCQ PRKDC PRKRA PRL PROK1 PROM1 PROM2 PROX1 PRP4K PRPF19
PSMD10 PSMD9 PTCH1 PTEN PTGER1 PTGES PTGS2 PTHLH PTK2 PTK2B PTOV1 PTP4A1 PTP4A2 PTP4A3 PTPN1 PTPN11 PTPN12 PTPRF PTPRH PTTG1 PUF60 PXN PZP2P RAB23 RAB5A
RAC1 RACK1 RAD23B RAD51 RAF1 RALA RAN RAP1B RARB RARRES1 RARRES2 RASSF1 RASSF2 RASSF5 RB1 RBL2 RBP4 RCHY1 RDH10 RDH11 RELA RELB RELN RETN RFC4
RGN RGS17 RGS5 RHOA RHOC RIGI RIT1 RITA1 RLN2 RND3 RNF181 RNF43 ROBO1 ROCK1 ROCK2 ROR2 RPL36 RPL36A RPL39L RPS15A RPS6 RPS6KB1 RRAS2 RRM2B RSF1
RTN4 RTP3 RUNX3 RUVBL2 RXFP2 S100A11 S100A14 S100A4 S100A6 S100P S1PR1 SAA1 SALL3 SALL4 SAPCD2 SATB1 SCD SCLY SCTR SDC1 SELE SELENOP SENP2 SEPTIN11 SEPTIN2
SEPTIN4 SERPINA1 SERPINA4 SERPINB1 SERPINB2 SERPINB3 SERPINB4 SERPINB5 SERPINC1 SERPINE1 SERPINF1 SF3B1 SFRP1 SFRP2 SFRP5 SGK3 SH2D4A SHBG SHC1 SHH SHOX2 SIAH1 SIAH2 SIRT1 SIRT2
SIRT3 SIRT6 SIX1 SKA1 SKP2 SLC22A1 SLC22A17 SLC22A7 SLC23A1 SLC23A2 SLC25A13 SLC25A47 SLC25A5 SLC2A1 SLC35C1 SLC39A14 SLC4A2 SLC5A5 SLC7A5 SLC9A1 SLCO1B1 SLCO1B3 SLIT2 SMAD2 SMAD3
SMAD4 SMAD5 SMAD7 SMARCA2 SMARCA4 SMURF1 SMYD3 SNAI1 SNAI2 SND1 SOAT2 SOCS1 SOCS2 SOCS3 SOCS6 SOD2 SOX1 SOX10 SOX2 SOX4 SOX6 SOX8 SOX9 SP1 SPA17
SPANXC SPARC SPDYA SPINK1 SPINT1 SPINT2 SPP1 SPRED1 SPRED2 SPRTN SPRY2 SPTBN1 SRC SRD5A2 SREBF1 SRF SRPK1 SRSF3 SSBP1 SSTR1 SSTR2 SSTR5 SSX1 SSX2 SSX2IP
SSX5 STAB1 STARD13 STAT1 STAT3 STAT4 STC2 STEAP3 STK11 STK26 STMN1 STX2 SULF1 SULF2 SULT1A1 SULT2A1 SULT2B1 SUV39H1 SVBP SYK SYNM TAB3 TAP1 TBK1 TCF7L2
TCP10L TEK TERT TET1 TFAP4 TFCP2 TFDP1 TFDP3 TFF3 TFPI2 TGFA TGFB1 TGFBI TGFBR1 TGFBR2 TGFBR3 THBS1 THOP1 THRA THRB THY1 TIAM1 TIMP1 TIMP2 TIMP3
TIMP4 TIPE2 TJP1 TLN1 TLR2 TLR3 TLR4 TLR9 TM4SF5 TMEM98 TMSB10 TNF TNFAIP3 TNFRSF10A TNFRSF11A TNFRSF12A TNFRSF4 TNFRSF6B TNFRSF9 TNFSF10 TNFSF11 TOP1 TP53 TP53BP2 TP53INP1
TP63 TP73 TRIM24 TRIM33 TRPV2 TRRAP TSGA10 TSN TSPAN1 TSPAN4 TSPY1 TUBA1B TUBA1C TUSC1 TWIST1 TXLNA TXNIP TXNRD2 TYMS UBD UBE2C UBE3C UCHL1 UCHL5 UFC1
UGT1A10 UGT1A7 UHRF1 ULBP1 UMPS UNC5B UNC5C URGCP USP4 VAC14 VASH1 VASH2 VCAM1 VCAN VCP VDR VEGFA VEGFB VEGFC VIM VWCE WEE1 WIF1 WNT1 WNT5A
WSB1 WT1 WWOX WWP1 WWTR1 XIAP XPC XPO4 XRCC1 XRCC3 XRCC4 XRCC5 XRCC6 YAP1 YES1 YWHAE YWHAG YWHAZ YY1 ZBTB7A ZEB1 ZEB2 ZFHX3 ZFX ZG16
ZHX2 ZIC1 ZMYND10 ZNF148 ZNF23 ZNF267 ZNF592
